combined oxidative phosphorylation deficiency 49
Rattus norvegicus, Rat Genome Database disease ontology annotations

A combined oxidative phosphorylation deficiency that has material basis in homozygous or compound heterozygous mutation in the MIEF2 gene on chromosome 17p11.2.

Identifier: DOID:0112110
Synonyms: COXPD49
Parent terms: is a autosomal recessive disease; is a combined oxidative phosphorylation deficiency
Evidence codes: ISO sequence orthology

Genes annotated directly (1):
- Mief2 (mitochondrial elongation factor 2): ISO from ClinVar; ISO from OMIM
